microRNA set: NONHSAG043786
Species: Homo sapiens
Database: miEAA, NPInter mature

microRNAs (4):
- hsa-miR-151b
- hsa-miR-151a-3p
- hsa-miR-186-3p
- hsa-miR-217-5p
